# decreased dopamine level

Organism: Mus musculus (genes given as human orthologs)
Source: Harmonizome dataset MPO Gene-Phenotype Associations
Set type: phenotype
Association: gene-phenotype associations from phenotyping studies of knockout mice
Measurement: association by various assays depending on phenotype

less than the normal amount of this catecholamine neurotransmitter and neurohormone, derived from tyrosine and the precursor to norepinephrine and epinephrine; functions as a neurotransmitter in the brain and as a hormone to inhibit the release of prolactin from the anterior lobe of the pituitary (Mammalian Phenotype Ontology, MP_0005643)

Genes (29):
DDC DRD3 ESR2 FOXP2 GJB6 GPR37 HIPK2 HPRT1 IL6 KCNJ6 MDK NENF NR4A2 PINK1 PITX3 PLAT PRL PTGER1 PTS SLC18A2 SLC6A3 SNCA SPR SSTR2 TGFB2
TH TNC TOR1A UCP2

Link: http://www.informatics.jax.org/searches/Phat.cgi?id=MP:0005643
